ZNF800 (zinc finger protein 800)
Homo sapiens, ChEA3, GTEx co-expression library

Content: the 300 genes whose expression follows the factor's most closely across GTEx samples

Co-expressed genes (300):
KDM5A, CCNT1, CDK12, DHX8, ELF1, WAPL, AQR, TUT7, WDR26, ATP7A, SCAF4, PPP4R3A, NUP153, BAZ1A, ZSCAN25, BACH1, ZNF217, SERPINB8, MOCS2, RTL8C, PRPF40A, PLEKHF2, MEGF8, YTHDF2, ZNF410,
BRWD3, IGIP, ZNF587B, CDIP1, SNW1, XRN1, DYNLL2, SNIP1, ZNF428, QTRT2, ABT1, FAM91A1, BEX4, ZNF264, ABHD14A, NGRN, DDX19B, TENT2, PTBP3, TGS1, UTP15, ATXN3, HNRNPF, MORN4, ATAD2B,
BEX3, ZNF667-AS1, ABI2, MCMBP, NIPBL, NRSN2, SELENOW, DHX15, ARL3, ATP11B, DCLK2, GNAI3, NPAT, CCDC106, CHST10, TCEAL2, NCAM1, OTULIN, ZSCAN18, SP1, ETF1, VTI1A, MBD2, SMARCD3, ZBTB24,
TMEM9, GNAO1, ADNP2, WDR43, ATP6V0A2, GABPB1, PPP1R3F, NDUFB8, ATP6V0E2, MAP6, CCDC92, AMIGO1, GAPVD1, FAM168A, RIPK1, REEP2, WDR55, FDX2, NAT14, SPTY2D1, THYN1, WRN, COA5, APBB1, ZNF582-DT,
CD99P1, FN3K, NFKB1, CAMTA1, AMMECR1L, LRRC4B, RIC1, ZNF317, OCIAD1, MRFAP1, B4GAT1, SNHG33, KAT6A, DTX3, MIS18BP1, MAPK10, ROGDI, OTUD6B-AS1, RIOK1, CHD1, TMEM25, DDX21, SNRPB, EPB41L1, PIN1,
ETV3, GABBR1, SLC30A6, DUSP11, SERP2, GDI1, MKKS, MRE11, MCM9, DR1, TLE5, CD44, PFN2, BRD3OS, REL, GATAD2A, STMN3, ZNF598, SNPH, DNAL1, SYT11, YRDC, TP53, USP11, PREPL,
SOBP, NOM1, GPRASP3, TCEA2, HDHD2, ZNF654, LTV1, TUBG2, NALCN, BAIAP2-DT, LRRC57, TBC1D13, BRSK1, CHIC2, TCEAL7, BMERB1, ZNF398, PARK7, CASP2, POLR3C, CPT1C, NUDCD3, ANK2, KIF1A, FAM219A,
LINS1, ASTN1, ATP9A, ADGRB3, BTG1, THRA, PPP1R26, TTBK1, NORAD, EIF4A1, GPRASP2, CLIP3, CDYL, PNMA8A, SERTAD2, TLCD5, ZUP1, CRMP1, NDUFA5, TSPYL3, PCF11, GET1, SKP1, PROSER1, ARHGEF9,
SCOC, CADM2, SERGEF, BEX2, MAGEH1, ARF6, C3orf18, EIF1AD, CASD1, STOML1, SCAF8, TTC7B, AGAP1, ZNF853, LSM8, RNF135, AMMECR1, CDCA4, MOB1A, CMTM6, MASTL, KLHL36, SPRYD3, PRKACB, PPP1R9A,
VAPB, NR4A2, NFASC, FAIM2, TSPOAP1, ASIC1, MPP2, TP53RK, MRFAP1L1, ZC3H12B, GTF2B, CACNG7, HEATR1, GTF3C2, CCNK, DLG4, KDM7A, HMGCLL1, CTDP1, FRS3, COP1, ATAT1, WDFY2, HBP1, QRICH1,
LSAMP, KHDC1, TMEM240, BARD1, SCAF11, MAGI2, DNMBP, NDFIP1, ARHGAP44, NFE2L3, CPE, DPYSL2, PIANP, KIAA0408, TET3, KIFAP3, ZIM2-AS1, TDG, SCYL3, XRN2, PGGT1B, KLF3, NYAP1, TMEM14A, CSRNP3,
SOD1, MED13, BTAF1, APC2, BRINP1, MYC, DCTN1, TSPAN7, ZNF845, KLHL22, PGBD5, REST, RAB35, TMPPE, MGME1, PPP2R2B, LGI1, GNL2, DYNC1I1, CTNND2, H2AZ2, ATPAF1, NACAD, TSR2, TMEM161B-DT
